# mammary gland lobule development

Organism: Mus musculus
Source: miEAA, miRPathDB GO Biological process mature

microRNAs (2):
mmu-miR-503-5p mmu-miR-664-3p
